# TENC1

Organism: Homo sapiens
Source: Harmonizome dataset Pathway Commons Protein-Protein Interactions
Set type: interacting protein
Association: protein-protein associations from low-throughput or high-throughput protein-protein interaction data
Measurement: association by data aggregation

tensin 2. The protein encoded by this gene belongs to the tensin family. Tensin is a focal adhesion molecule that binds to actin filaments and participates in signaling pathways. This protein plays a role in regulating cell migration. Alternative splicing occurs at this locus and three transcript variants encoding three distinct isoforms have been identified. [provided by RefSeq, Jul 2008] (NCBI Entrez Gene Database, 23371)

Genes (619):
SUCLG2, FOXC2, MET, TNPO3, NOMO3, GID8, RFT1, SHE, NFIL3, CLSTN1, TOMM22, RPL26L1, RPL18, AHNAK, AIFM2, ARG1, RBM10, FKBP8, SLC25A11, DLC1, CDV3, CFL1, SACS, FERMT3, DIP2B,
CAV1, SNX19, NUCLEOLIN, NAV3, ATP2A2, NPR1, RPS3A, HSP90AA1, EEF1G, TIMM50, SCO2, ERP44, ZBTB40, MARS1, ADNP, LIMS1, FOSL2, SDF4, EHHADH, CACNA1G, FZR1, SMYD4, FAM117B, LOX, GABRR1,
RPS4X, ZNF354B, ITGB3, CCT7, CTR9, DNAJC11, NCOR1, NUP98, RPL23, HACD3, YBX1, TMEM205, H2AZ1, TAF2, SMC6, PHGDH, PLA2G4A, KIF12, DHRS7, GTF3C4, CEP170, ATP5F1D, PGD, RUNX2, USP10,
FAM186B, ELOB, AURKB, RRM1, USP36, CLTA, ZNF586, NCOR2, CCT2, EP400, SLC25A4, PPP2R1A, UFL1, TUBB3, LMAN2, YAF2, USP7, NAP1L1, UQCRC2, MLLT11, CYB5R3, ARID5B, RALGAPA1, JUN, CDC42EP1,
ZMPSTE24, IL16, CCDC85C, LGALS1, SV2A, LRP1B, KLF10, PCNA, MAX, DDX51, FN1, AHNAK2, SUCLG1, HNRNPDL, HK1, KARS1, RPS2, ADAMTS20, RPS16, IL1B, CSF1, COX4I1, FRK, BAX, CSNK1E,
MAP3K7, CLPP, CNTN5, EPRS1, ECPAS, H1-1, MAST4, UQCRFS1, ST13, HNRNPM, SLC37A4, SLC25A6, ARCN1, BAHCC1, DDX47, RBBP4, MAP7D1, KIT, PABPC1, LBX2, CSK, MUC3A, RCN2, RPL6, YWHAZ,
DYNLRB1, ZZEF1, RPL35, ABRA, AJAP1, RAB10, RPL12, HM13, VIM, LUZP1, DHX58, RPSA, TARS2, CCT5, ANLN, CALCOCO2, RAG1, SMC4, RPL19, CLPX, POLR3A, HNRNPC, GPR158, SLC25A5, ACACA,
PALD1, PSMD2, XRCC5, RANBP1, CTBP1, TRABD2A, DNAH8, TUBB2A, NDUFAF4, LAMP1, NUP205, DNAJA4, KIAA0319, PPA2, RPL23A, SRSF2, SEC22B, RBFOX2, PTRH2, SSR1, PDS5B, RPS27, ACTC1, HSD17B4, RPL8,
ACACB, ABCB1, FASTKD1, KMT2A, TMEM109, RPP30, DUSP15, DNAJB12, PCBP1, WDFY3, SERBP1, MYO18A, GIGYF1, SQOR, ATP5PF, CEPT1, DYNC1LI1, TMEM33, PHB2, H3-3A, COX6C, CNOT11, PSMD6, EXOSC1, COX5A,
ATP5PB, CCM2L, RAB14, ABHD12, LYPLAL1, XPO5, RBM39, PCBP2, KPNA2, RPLP1, MUC5AC, ATP1A1, VDAC2, MATN4, HOXA10, ABCA9, MCF2L2, MAGEB10, PHF20, SYNGR1, SIPA1L3, TM9SF2, RAB7A, FLNA, COXFA4,
NDUFS3, SFXN1, PLOD2, DENND6B, RPL5, RPL27, RPL29, HNRNPD, BZW1, HSD17B12, SETX, FANCD2, RPL7, POLDIP2, CYBA, OTUD4, EMD, CYP2U1, TBL2, CYB5B, ELOC, GEMIN5, SSR4, DACT1, DHCR7,
BCAP31, SLC16A1, ZNF740, C4A, AUP1, CNOT4, RPN1, LETM1, NDUFA8, AXL, SSR3, ITGB5, GTF3C3, MTA2, PRKDC, TFRC, SHANK2, CALM1, CLEC11A, MAP3K5, LRPPRC, VAMP3, TXN, EPHX1, LMAN1,
CDK5RAP2, UBA52, CENPV, RPLP2, RAB11A, GSK3B, POLG, BAG2, SEC61A1, NRDC, ATP5F1C, ZFHX3, PSMA3, TECR, DIRAS2, ALPK3, TTC1, AFG3L2, SLC25A18, ZBTB18, HSPA6, RPN2, SLC1A5, ATP5MF, ERBIN,
SEC61B, HSP90AB1, HADHB, STUB1, TPH1, ZC3H18, CHAF1B, RPS28, PPIP5K2, OBSCN, SYNE1, TOMM70, BRWD1, VDAC1, ETV3, PTBP1, OPHN1, ELFN1, DNAJC7, RPL21, LCN12, M6PR, PREX2, GNB3, EIF4A1,
TUBB4B, XKRX, UBC, CRKL, CCDC124, PCYOX1, GCN1, EEF2, PARP1, SLC3A2, ALYREF, OSBPL8, ATP5F1A, TMEM131L, TRAP1, SACM1L, MAIP1, ARFGAP1, PRG4, IMPDH2, POLR2H, SMTN, ATM, PSMC1, TUBB,
ZNF106, KPNB1, YWHAE, AGPAT1, STAT3, ATP5MK, SKP1, KCNG3, SAMD9L, C3, NPTX2, XYLT1, TUFM, PPP2R3B, CDIPT, CSE1L, BUB1, RPL17, MRGBP, PRR11, MRPL14, DISC1, TIMM10, RPL13, ZC3H7B,
VAT1, BPTF, PNKD, PPP2CB, PGRMC1, RPS21, ATP6V1D, YWHAB, TIMM23, HCFC2, SLC25A13, SRPRB, GTF3C5, MCTP2, RPL36, PHF6, ATXN2L, ZNG1F, RAB1B, STAT2, TMPRSS11A, FGFR1, SEC11C, ST6GALNAC6, RUNX1,
CPSF2, KIF20B, MAGI1, CFAP91, C1QBP, NDUFS7, ITGB7, SPATA31H1, BICRA, ALG1, KIF1A, PKM, PHB1, AP4B1, CAVIN3, SNRPF, BRD10, PPP2R1B, ATP5MG, SH3RF1, RFX7, CROCC, TRRAP, TNPO2, SLC25A3,
FRMD6, RPL26, NPC1L1, CHCHD3, PPP6C, PRRC2A, TUBB4A, SLC25A10, TAGLN2, MRTFA, TNPO1, PGRMC2, HADHA, TNFRSF18, ITGAL, TRPM1, MAD2L1, SBNO2, TUBA4A, ARID4B, RPL22, RANBP9, PFDN2, TMX1, LGALS7B,
RBFA, BSG, ASPH, STOML2, CLPB, MTRF1, IMMT, DNAJA1, STIP1, RUVBL1, RPS6, ERBB3, ESYT2, SCAMP3, ZNF703, PLEKHH1, RPL15, POP4, PRKAR1B, EIF2S1, TRIM28, RRP1B, MYO1D, H2BC14, XPO1,
RAB5C, WIPF1, UBE2C, KRTCAP2, SLC25A1, DENND3, PML, KALRN, PITX2, RAB21, CEP55, TDG, UQCRC1, ATP5PO, FAF2, TMED2, MIDEAS, RPS27L, EPC1, DHRS7B, RIMS2, EEF1B2, TPP1, IRAK1, ZNF541,
ETV6, MMS19, SYNJ2BP, ERBB2, ARL8A, AIFM1, IARS1, SLC25A12, CHCHD6, PDHA2, ACOT8, TNR, AGK, ATXN10, RPS14, TUBB6, CBFB, SNRPD2, IGF2BP2, HSPBP1, ATP5PD, ATP1B3, FRMPD4, TMED10, PADI2,
CCDC47, DDX24, CPT2, PDLIM4, FZD10, RAD50, NAIP, IRS4, SDHA, TEX2, KANK2, SPTLC1, DNAJA2, GFI1B, UBA1, SERPINH1, MYC, SGO2, USP48, MAP1A, H2AC4, ERLIN2, MIB1, SMARCA5, ABCA1,
NDUFA13, CALD1, UBTF, QPCTL, RPRD2, FANCI, RPL3, VAPA, HSPB1, DPM1, NDUFAF3, NDUFA5, MED12L, CHP1, RAB11FIP5, RAB6A, DAD1, HIRA, NIPSNAP1, INSM1, FAM162A, ACTB, MLF2, CDC26, GFPT1,
HNRNPK, TRAK1, RUVBL2, NOMO2, RAD23A, XPOT, MFHAS1, ITGB1, CSMD2, CKAP4, TENM2, CANX, COX17, PPP2R5C, MCM4, FANCM, MAP3K1, HOXB5, RPL4

Link: http://www.ncbi.nlm.nih.gov/gene/23371
